Cell type: CD14+ monocyte, Cerebrospinal fluid
Species: Homo sapiens
Database: CellMarker 2.0
Cell Ontology: CL:0001054
Papers: The Role of Hemoglobin Subunit Delta in the Immunopathy of Multiple Sclerosis: Mitochondria Matters. Frontiers in immunology 2021 (PMID 34504491)
Tissue: Cerebrospinal fluid
Condition: normal

Marker genes (2):
- FCGR3A (Fc gamma receptor IIIa): experiment (PMID 34504491)
- CD14 (CD14 molecule): experiment (PMID 34504491)
